Organism: Mus musculus
Source: Alliance of Genome Resources curated wild-type expression
Aspect: anatomical structure

Genes expressed here (6):
- Col4a1 (collagen, type IV, alpha 1): (TS20, RNA in situ) PMID:8359228
- Hs6st2 (heparan sulfate 6-O-sulfotransferase 2): (TS17, RNA in situ) PMID:15499561
- Lama1 (laminin, alpha 1): (TS20, RNA in situ) PMID:8359228
- Lamb1 (laminin B1): (TS20, RNA in situ) PMID:8359228
- Lamc1 (laminin, gamma 1): (TS20, RNA in situ) PMID:8359228
- Nid1 (nidogen 1): (TS20, RNA in situ) PMID:8359228

Structure: tail myocoele
Identifier: EMAPA:31126
Parent terms: is a myocoele; part of tail somite
